Life stage: nematode adult
Species: Pristionchus pacificus
Database: WormBase development annotations
Description: The nematode life-stage that begins when the organism is fully-developed and has reached maturity.
Identifier: WBls:0000104
Synonyms: adult nematode; L5
Parent terms: is a occurrent; is a Nematode life stage

Genes expressed at this stage (1):
- Ppa-sul-2: WBPaper00048552
